Organism: Mus musculus
Source: miEAA, miRWalk GO mature

microRNAs (18):
mmu-miR-195a-5p mmu-miR-758-3p mmu-miR-136-5p mmu-miR-16-5p mmu-miR-17-5p mmu-miR-425-5p mmu-miR-134-5p mmu-miR-324-3p mmu-miR-122-5p mmu-miR-93-5p mmu-miR-199a-5p mmu-miR-9-5p mmu-miR-449a-5p mmu-miR-181a-5p mmu-miR-34a-5p mmu-miR-340-5p mmu-miR-7b-5p mmu-miR-103-3p

microRNA set: GO0005719 nuclear euchromatin
